Organism: Homo sapiens
Source: miEAA, NPInter mature

microRNAs (51):
hsa-miR-196a-3p, hsa-miR-2276-3p, hsa-miR-103a-2-5p, hsa-miR-892a, hsa-miR-20b-3p, hsa-miR-708-3p, hsa-miR-1226-3p, hsa-miR-1296-5p, hsa-miR-4288, hsa-miR-20a-3p, hsa-miR-3139, hsa-miR-519d-3p, hsa-miR-3167, hsa-miR-301a-3p, hsa-miR-622, hsa-miR-16-1-3p, hsa-miR-503-3p, hsa-miR-296-3p, hsa-miR-519c-3p, hsa-miR-93-3p, hsa-miR-519b-3p, hsa-miR-424-5p, hsa-miR-4295, hsa-miR-454-3p, hsa-miR-130b-3p,
hsa-miR-106a-3p, hsa-miR-612, hsa-miR-19a-3p, hsa-miR-1231, hsa-miR-199b-5p, hsa-miR-130a-3p, hsa-miR-135a-5p, hsa-miR-28-3p, hsa-miR-24-1-5p, hsa-miR-346, hsa-miR-106b-3p, hsa-miR-301b-3p, hsa-miR-632, hsa-miR-195-3p, hsa-miR-497-3p, hsa-miR-199a-5p, hsa-miR-135b-3p, hsa-miR-654-3p, hsa-miR-17-3p, hsa-miR-15b-5p, hsa-miR-519a-3p, hsa-miR-24-2-5p, hsa-miR-3119, hsa-miR-19b-1-5p, hsa-miR-1285-3p,
hsa-miR-526b-3p

microRNA set: CERCAM
